Set: lysosomal storage disease
Species: Homo sapiens
Database: Harmonizome dataset DISEASES Curated Gene-Disease Association Evidence Scores
Description: An inherited metabolic disorder that involve an abnormal accumulation of substances inside the lysosome resulting from defects in lysosomal function. (Human Disease Ontology, DOID_3211)
Set type: disease
Association: gene-disease associations by integrating evidence from manual literature curation
Measurement: association by literature curation

Genes (49):
- ABHD5 (abhydrolase domain containing 5, lysophosphatidic acid acyltransferase)
- AGA (aspartylglucosaminidase)
- ARSA (arylsulfatase A)
- ARSB (arylsulfatase B)
- ASAH1 (N-acylsphingosine amidohydrolase 1)
- ATP13A2 (ATPase cation transporting 13A2)
- CLN3 (CLN3 lysosomal/endosomal transmembrane protein, battenin)
- CLN5 (CLN5 lysosomal BMP synthase)
- CLN6 (CLN6 transmembrane ER protein)
- CLN8 (CLN8 transmembrane ER and ERGIC protein)
- CTNS (cystinosin, lysosomal cystine transporter)
- CTSD (cathepsin D)
- CTSF (cathepsin F)
- CYP27A1 (cytochrome P450 family 27 subfamily A member 1)
- DNAJC5 (DnaJ heat shock protein family (Hsp40) member C5)
- FUCA1 (alpha-L-fucosidase 1)
- GALC (galactosylceramidase)
- GALNS (galactosamine (N-acetyl)-6-sulfatase)
- GBA1 (glucosylceramidase beta 1)
- GLA (galactosidase alpha)
- GLB1 (galactosidase beta 1)
- GM2A (ganglioside GM2 activator)
- GNE (glucosamine (UDP-N-acetyl)-2-epimerase/N-acetylmannosamine kinase)
- GNPTAB (N-acetylglucosamine-1-phosphate transferase subunits alpha and beta)
- GNPTG (N-acetylglucosamine-1-phosphate transferase subunit gamma)
- GNS (glucosamine (N-acetyl)-6-sulfatase)
- GRN (granulin precursor)
- GUSB (glucuronidase beta)
- HEXA (hexosaminidase subunit alpha)
- HEXB (hexosaminidase subunit beta)
- HGSNAT (heparan-alpha-glucosaminide N-acetyltransferase)
- HYAL1 (hyaluronidase 1)
- IDS (iduronate 2-sulfatase)
- IDUA (alpha-L-iduronidase)
- LAMP2 (lysosome associated membrane protein 2)
- LIPA (lipase A, lysosomal acid type)
- MAN2B1 (mannosidase alpha class 2B member 1)
- MANBA (mannosidase beta)
- MCOLN1 (mucolipin TRP cation channel 1)
- MFSD8 (major facilitator superfamily domain containing 8)
- NAGLU (N-acetyl-alpha-glucosaminidase)
- NPC1 (NPC intracellular cholesterol transporter 1)
- NPC2 (NPC intracellular cholesterol transporter 2)
- PPT1 (palmitoyl-protein thioesterase 1)
- PSAP (prosaposin)
- SGSH (N-sulfoglucosamine sulfohydrolase)
- SMPD1 (sphingomyelin phosphodiesterase 1)
- SUMF1 (sulfatase modifying factor 1)
- TPP1 (tripeptidyl peptidase 1)
